# GO0030519 snornp binding

Organism: Mus musculus
Source: miEAA, miRWalk GO mature

microRNAs (1):
mmu-miR-124-3p
